Relations of Homo sapiens COQ8A in curated interaction databases, through Pathway Commons

COQ8A interacts with AARS2 (BioGRID) [PMID 34079125]; ABHD5 (IntAct/BioGRID) [PMID 32296183]; ACSL3 (IntAct/BioGRID) [PMID 32707033]; ACSL4 (IntAct/BioGRID) [PMID 32707033]; ADCK2 (IntAct/BioGRID) [PMID 32707033]; ADPRH (BioGRID) [PMID 33961781]; AGTRAP (IntAct/BioGRID) [PMID 25416956, 25910212, 31515488, 32296183]; AHSA1 (IntAct/BioGRID) [PMID 32707033]; AKR1C8 (IntAct) [PMID 32814053]; ALDH3A2 (IntAct/BioGRID) [PMID 32707033]; ANKEF1 (IntAct) [PMID 32814053]; ANKRD55 (BioGRID) [PMID 31620119]; APOD (IntAct/BioGRID) [PMID 32707033]; ARHGAP36 (IntAct/BioGRID) [PMID 32203420]; ARHGEF16 (IntAct/BioGRID) [PMID 32203420]; ATAD3A (IntAct) [PMID 22453275]; ATG10 (IntAct) [PMID 32814053]; ATP1A1 (IntAct/BioGRID) [PMID 32707033]; ATP1B3 (IntAct/BioGRID) [PMID 32707033]; ATP2A2 (IntAct/BioGRID) [PMID 32707033]; ATP5MF (IntAct/BioGRID) [PMID 32707033]; ATP5PB (IntAct/BioGRID) [PMID 32707033]; ATP5PD (IntAct/BioGRID) [PMID 32707033]; ATP5PF (IntAct/BioGRID) [PMID 32707033]; ATP5PO (IntAct/BioGRID) [PMID 27499296, 32707033].
COQ8A interacts with ATP6AP1 (IntAct/BioGRID) [PMID 32707033]; B2M (IntAct) [PMID 28169297]; B3GNT3 (BioGRID) [PMID 33961781]; BCAP31 (IntAct/BioGRID) [PMID 32707033]; BCAR1 (BioGRID) [PMID 33001583]; BCL2L14 (IntAct/BioGRID) [PMID 30833792]; BRD1 (BioGRID) [PMID 31753913]; BRD8 (BioGRID) [PMID 31753913]; BRI3BP (IntAct/BioGRID) [PMID 32707033]; C15orf48 (BioGRID) [PMID 27499296]; C3orf36 (IntAct) [PMID 32814053]; C9orf78 (BioGRID) [PMID 35241646]; CAD (IntAct/BioGRID) [PMID 32707033]; CALU (IntAct/BioGRID) [PMID 32707033]; CANX (IntAct/BioGRID) [PMID 32707033]; CCDC34 (IntAct/BioGRID) [PMID 32296183]; CCNF (BioGRID) [PMID 36114006]; CDC42 (IntAct/BioGRID) [PMID 31871319, 32707033]; CFTR (IntAct) [PMID 36012204]; CHCHD2 (BioGRID) [PMID 27499296]; CLEC16A (BioGRID) [PMID 36538041]; CLPB (BioGRID) [PMID 27499296]; CLPP (BioGRID) [PMID 31056398, 32628020]; CLTA (IntAct) [PMID 32814053]; CLU (IntAct/BioGRID) [PMID 32707033].
COQ8A interacts with CMTM4 (IntAct/BioGRID) [PMID 32296183]; CMTM5 (IntAct/BioGRID) [PMID 25910212, 32296183]; CMTM6 (IntAct/BioGRID) [PMID 32296183]; CNR2 (IntAct/BioGRID) [PMID 31616248]; COG3 (IntAct/BioGRID) [PMID 32707033]; COL2A1 (IntAct) [PMID 32814053]; COQ3 (BioGRID) [PMID 27499296]; COQ5 (BioGRID) [PMID 26344197, 27499296]; COQ6 (BioGRID) [PMID 27499296]; COQ7 (BioGRID) [PMID 27499296]; COQ8B (BioGRID) [PMID 27499296]; COQ9 (IntAct/BioGRID) [PMID 27499296, 32296183]; COX6A1 (BioGRID) [PMID 27499296]; CPT2 (BioGRID) [PMID 27499296]; CS (BioGRID) [PMID 34079125]; CSE1L (IntAct/BioGRID) [PMID 32707033]; CTDP1 (IntAct/BioGRID) [PMID 31240132]; CTSS (BioGRID) [PMID 34709727]; CUL3 (BioGRID) [PMID 35563538]; CUL4A (BioGRID) [PMID 32235678]; CYB5B (IntAct/BioGRID) [PMID 32707033]; CYB5R3 (IntAct/BioGRID) [PMID 32707033]; DCAF7 (IntAct/BioGRID) [PMID 32707033]; DCTN2 (IntAct/BioGRID) [PMID 32707033]; DDOST (IntAct/BioGRID) [PMID 32707033].
COQ8A interacts with DDRGK1 (BioGRID) [PMID 32807901]; DEPDC1B (IntAct/BioGRID) [PMID 32203420]; DESI2 (IntAct/BioGRID) [PMID 32296183]; DOK2 (IntAct/BioGRID) [PMID 28514442, 33961781]; DPYSL5 (IntAct) [PMID 32814053]; DTX2 (IntAct/BioGRID) [PMID 25910212]; DYNC1H1 (IntAct/BioGRID) [PMID 32707033]; DYNLL1 (IntAct/BioGRID) [PMID 32707033]; ECH1 (BioGRID) [PMID 27499296]; EGFR (BioGRID) [PMID 24797263]; EGLN3 (BioGRID) [PMID 26972000]; EIF3L (IntAct/BioGRID) [PMID 32707033]; ELOB (IntAct/BioGRID) [PMID 32707033]; ERLIN1 (IntAct/BioGRID) [PMID 32707033]; ESYT1 (IntAct/BioGRID) [PMID 32707033]; ESYT2 (IntAct/BioGRID) [PMID 32707033]; FAM167A (IntAct) [PMID 32814053]; FAR1 (IntAct/BioGRID) [PMID 32707033]; FDFT1 (IntAct/BioGRID) [PMID 32707033]; FGD5 (IntAct) [PMID 32814053]; FHIP2B (IntAct) [PMID 34882091]; FLT1 (IntAct/BioGRID) [PMID 35384245]; FLT3 (IntAct/BioGRID) [PMID 35384245]; G3BP1 (IntAct) [PMID 34901782]; G3BP2 (IntAct) [PMID 34901782].
COQ8A interacts with GAPDHS (IntAct/BioGRID) [PMID 28514442, 33961781]; GCN1 (IntAct/BioGRID) [PMID 32707033]; GOLPH3 (BioGRID) [PMID 27499296]; GPD2 (IntAct/BioGRID) [PMID 32707033]; GPR45 (BioGRID) [PMID 33961781]; GTF3C3 (IntAct/BioGRID) [PMID 32707033]; GTF3C5 (IntAct/BioGRID) [PMID 32707033]; HEATR6 (IntAct/BioGRID) [PMID 32707033]; HLA-A (IntAct/BioGRID) [PMID 32707033]; HNF4A (BIND) [PMID 14988562]; HNRNPL (BioGRID) [PMID 28611215]; ILVBL (IntAct/BioGRID) [PMID 32707033]; IMPDH2 (IntAct/BioGRID) [PMID 32707033]; IRAK1 (BioGRID) [PMID 21903422]; IRAK2 (IntAct/BioGRID) [PMID 21903422]; IRF2 (IntAct/BioGRID) [PMID 30833792]; JOSD2 (IntAct/BioGRID) [PMID 32296183]; LAMP2 (IntAct) [PMID 32814053]; LDAF1 (IntAct/BioGRID) [PMID 25416956, 25910212]; LHX5 (IntAct) [PMID 32814053]; LITAF (IntAct) [PMID 32814053]; LONP1 (IntAct/BioGRID) [PMID 32707033]; LPCAT1 (IntAct/BioGRID) [PMID 32707033]; LRPPRC (IntAct/BioGRID) [PMID 32707033]; LRRC59 (IntAct/BioGRID) [PMID 32707033].
COQ8A interacts with LRRK2 (IntAct) [PMID 24725412, 31046837]; LYNX1 (IntAct) [PMID 32814053]; MAGEB18 (IntAct) [PMID 32814053]; MAGED1 (IntAct) [PMID 17353931]; MAGED2 (IntAct/BioGRID) [PMID 32707033]; MAL2 (IntAct/BioGRID) [PMID 32296183]; MAOB (IntAct) [PMID 32814053]; MAP1B (IntAct/BioGRID) [PMID 32707033]; MFSD4A (BioGRID) [PMID 33961781]; MMS19 (IntAct/BioGRID) [PMID 32707033]; MOV10 (IntAct/BioGRID) [PMID 32707033]; MRM1 (IntAct/BioGRID) [PMID 32296183]; MRPL1 (IntAct/BioGRID) [PMID 32707033]; MRPL16 (IntAct/BioGRID) [PMID 32707033]; MRPL23 (IntAct/BioGRID) [PMID 32707033]; MRPL27 (IntAct/BioGRID) [PMID 32707033]; MRPL41 (IntAct/BioGRID) [PMID 32707033]; MRPL58 (IntAct/BioGRID) [PMID 20186120]; MRPS16 (BioGRID) [PMID 27499296]; MRPS23 (IntAct/BioGRID) [PMID 32707033]; MRPS27 (IntAct/BioGRID) [PMID 32707033]; MTIF3 (IntAct/BioGRID) [PMID 32296183]; NAAA (BioGRID) [PMID 33961781]; NCBP2AS2 (IntAct) [PMID 32814053]; NDUFA4 (IntAct/BioGRID) [PMID 32707033].
COQ8A interacts with NDUFS3 (IntAct/BioGRID) [PMID 27499296, 32707033]; NR3C1 (BioGRID) [PMID 31182584]; NSF (IntAct/BioGRID) [PMID 32707033]; NT5C3A (IntAct/BioGRID) [PMID 30833792]; NUDT8 (IntAct/BioGRID) [PMID 32707033]; NUP133 (IntAct/BioGRID) [PMID 32707033]; NUP210 (IntAct/BioGRID) [PMID 32707033]; OGFOD2 (IntAct) [PMID 32814053]; ORMDL3 (IntAct/BioGRID) [PMID 32296183]; PBX3 (IntAct/BioGRID) [PMID 32296183]; PDHA1 (BioGRID) [PMID 34079125]; PFKL (IntAct/BioGRID) [PMID 32707033]; PGRMC1 (IntAct/BioGRID) [PMID 32707033]; PGRMC2 (IntAct/BioGRID) [PMID 32707033]; PHIP (BioGRID) [PMID 31753913]; PLD6 (BioGRID) [PMID 35007762]; PLEKHA4 (BioGRID) [PMID 31091453]; PLEKHG4 (IntAct) [PMID 32814053]; PLOD1 (IntAct/BioGRID) [PMID 32707033]; PMPCA (IntAct/BioGRID) [PMID 27499296, 32707033]; PMPCB (IntAct/BioGRID) [PMID 27499296, 32707033]; PNPLA6 (IntAct/BioGRID) [PMID 32707033]; POLDIP2 (BioGRID) [PMID 27499296]; POLR2E (IntAct/BioGRID) [PMID 32707033]; PRKDC (IntAct/BioGRID) [PMID 32707033].
COQ8A interacts with PRKN (BioGRID) [PMID 35256949]; PTCD3 (IntAct/BioGRID) [PMID 32707033]; PTPMT1 (IntAct/BioGRID) [PMID 32707033]; RAB10 (IntAct/BioGRID) [PMID 32707033]; RAB11A (IntAct/BioGRID) [PMID 32707033]; RAB2A (IntAct/BioGRID) [PMID 32707033]; RAB5C (IntAct/BioGRID) [PMID 32707033]; RAB7A (IntAct/BioGRID) [PMID 32707033]; RABAC1 (IntAct/BioGRID/HPRD) [PMID 16189514, 25416956, 25910212, 32296183]; RAF1 (BioGRID) [PMID 36244648]; RBM34 (IntAct/BioGRID) [PMID 32707033]; REEP6 (IntAct/BioGRID) [PMID 25416956, 25910212, 31515488, 32296183]; RGR (IntAct) [PMID 32814053]; RIPK4 (IntAct/BioGRID) [PMID 26972000]; RNF10 (IntAct) [PMID 32814053]; RPN1 (IntAct/BioGRID) [PMID 32707033]; RPN2 (IntAct/BioGRID) [PMID 32707033]; RPRM (IntAct/BioGRID) [PMID 32296183]; RPS6KA5 (IntAct/BioGRID) [PMID 32707033]; SCAMP3 (IntAct/BioGRID) [PMID 32707033]; SEMA4G (IntAct) [PMID 32814053]; SERPINH1 (IntAct/BioGRID) [PMID 32707033]; SH2D3C (IntAct/BioGRID) [PMID 31980649]; SH3GLB1 (IntAct/BioGRID) [PMID 25910212, 32296183, 32814053]; SHOX2 (IntAct) [PMID 32814053].
COQ8A interacts with SIN3A (IntAct/BioGRID) [PMID 32707033]; SLC16A1 (IntAct/BioGRID) [PMID 32707033]; SLC16A11 (IntAct) [PMID 28666119]; SLC1A5 (IntAct/BioGRID) [PMID 32707033]; SLC25A10 (IntAct/BioGRID) [PMID 32707033]; SMARCA2 (BioGRID) [PMID 31753913]; SMPD2 (IntAct/BioGRID) [PMID 32296183]; SP100 (BioGRID) [PMID 31753913]; SPRTN (BioGRID) [PMID 33567341]; SPRY4 (IntAct) [PMID 32814053]; SSR3 (IntAct/BioGRID) [PMID 32707033]; STIP1 (BioGRID) [PMID 33239621]; STOML2 (IntAct/BioGRID) [PMID 32707033]; STT3A (IntAct/BioGRID) [PMID 32707033]; STX10 (IntAct/BioGRID) [PMID 32296183]; TAF1 (BioGRID) [PMID 31753913]; TFIP11 (IntAct/BioGRID) [PMID 25416956, 25910212, 31515488, 32296183]; TIMM44 (BioGRID) [PMID 27499296]; TIPARP (BioGRID) [PMID 35439318]; TMCO2 (IntAct/BioGRID) [PMID 32296183]; TMEM239 (IntAct/BioGRID) [PMID 25416956, 25910212]; TMPO (IntAct/BioGRID) [PMID 32707033]; TMPRSS11B (BioGRID) [PMID 34709727]; TNFRSF10A (IntAct/BioGRID) [PMID 30833792]; TPD52L2 (IntAct/BioGRID) [PMID 32296183].
COQ8A interacts with TRABD (IntAct/BioGRID) [PMID 32707033]; TRIM33 (BioGRID) [PMID 31753913]; TRIM66 (BioGRID) [PMID 31753913]; TUBG1 (IntAct/BioGRID) [PMID 32707033]; UBR5 (IntAct/BioGRID) [PMID 32707033]; UNC93B1 (IntAct/BioGRID) [PMID 30833792]; UQCRC1 (IntAct/BioGRID) [PMID 32707033]; VAPA (IntAct/BioGRID) [PMID 32707033]; VCP (BioGRID) [PMID 23383273]; VDAC1 (IntAct/BioGRID) [PMID 32707033]; XPO1 (IntAct/BioGRID) [PMID 32707033]; YME1L1 (IntAct/BioGRID) [PMID 32707033]; ZFR (IntAct/BioGRID) [PMID 32707033]; ZNF746 (BioGRID) [PMID 25315684]; ZRANB1 (BioGRID) [PMID 33853758, 35944360].